Organism: Rattus norvegicus
Source: Gene Ontology annotations
Aspect: biological process
Evidence codes: IBA biological aspect of ancestor; IDA direct assay; IEA electronic annotation; IEP expression pattern; IMP mutant phenotype; ISO sequence orthology; ISS sequence or structural similarity

Genes annotated directly (13):
- Shank3 (SH3 and multiple ankyrin repeat domains 3): involved in, ISO
- Plk2 (polo-like kinase 2): involved in, IDA PMID:21382555
- Prrt1 (proline-rich transmembrane protein 1): involved in, ISS; ISO
- Pten (phosphatase and tensin homolog): involved in, IMP PMID:20628354
- Slc24a2 (solute carrier family 24 member 2): acts upstream of or within, ISO | involved in, IBA
- Pick1 (protein interacting with PRKCA 1): involved in, IDA PMID:21252856
- Shank2 (SH3 and multiple ankyrin repeat domains 2): involved in, ISS; ISO
- Arf1 (ARF GTPase 1): involved in, IDA PMID:23889934
- Grip1 (glutamate receptor interacting protein 1): involved in, IEP PMID:26216979
- Cd38 (CD38 molecule): involved in, IMP PMID:10097163
- Ptk2b (protein tyrosine kinase 2 beta): involved in, IMP PMID:20826662
- Sorcs2 (sortilin-related VPS10 domain containing receptor 2): involved in, IEA; ISO
- Slc24a1 (solute carrier family 24 member 1): involved in, IBA

Genes annotated directly: acts upstream of or within, ISO (10):
- Stxbp1 (syntaxin binding protein 1)
- Mgll (monoglyceride lipase)
- Grm2 (glutamate metabotropic receptor 2)
- Srf (serum response factor)
- Gria1 (glutamate ionotropic receptor AMPA type subunit 1)
- Grid2ip (Grid2 interacting protein)
- Vps13a (vacuolar protein sorting 13 homolog A)
- Abhd6 (abhydrolase domain containing 6, acylglycerol lipase)
- Drd5 (dopamine receptor D5)
- Drd1 (dopamine receptor D1)

GO term: long-term synaptic depression
A process that modulates synaptic plasticity such that synapses are changed resulting in the decrease in the rate, or frequency of synaptic transmission at the synapse.
Identifier: GO:0060292
Synonyms: long term synaptic depression
Parent terms: is a regulation of synaptic plasticity; is a negative regulation of synaptic transmission
